Organism: Danio rerio
Source: ZFIN single-gene phenotypes, by affected structure or process
Aspect: zebrafish anatomy

Genes whose perturbation gives this phenotype (2):
- npc2.1 (NPC intracellular cholesterol transporter 2, tandem duplicate 1): (degeneration) npc2.1<waw302/waw302> (TL) ZDB-PUB-210515-9
- rag1 (recombination activating 1): (increased amount) rag1<t26683/t26683> ZDB-PUB-190729-5; (increased distribution) rag1<t26683/t26683> ZDB-PUB-190729-5

Further genes annotated to more specific terms (1):
alms1

Phenotype: kidney cell
Cell that is part of the kidney.
Identifier: ZFA:0009389
Parent terms: is a somatic cell; part of kidney
Child terms with annotated genes: kidney interstitial cell (1)
